GO term: steroid hydroxylase activity
Species: Macaca mulatta
Database: Gene Ontology annotations
Description: Catalysis of the formation of a hydroxyl group on a steroid by incorporation of oxygen from O2.
Identifier: GO:0008395
Synonyms: steroid monooxygenase activity
Parent terms: is a monooxygenase activity
Child terms with annotated genes: cholesterol 25-hydroxylase activity (1); steroid 11-beta-monooxygenase activity (2); steroid 17-alpha-monooxygenase activity (2); steroid 21-monooxygenase activity (1); cholesterol monooxygenase (side-chain-cleaving) activity (1); steroid 7-alpha-hydroxylase activity (3); sterol 12-alpha-hydroxylase activity (1); vitamin D 25-hydroxylase activity (3); cholesterol 26-hydroxylase activity (1); testosterone 6-beta-hydroxylase activity (2); vitamin D 23-hydroxylase activity (1); vitamin D 24-hydroxylase activity (2); estrogen 16-alpha-hydroxylase activity (5); estrogen 2-hydroxylase activity (4)
Aspect: molecular function
Evidence codes: IBA biological aspect of ancestor; IEA electronic annotation

Genes annotated directly (3):
- CYP2U1 (cytochrome P450 family 2 subfamily U member 1): enables, IBA
- CYP39A1 (cytochrome P450 family 39 subfamily A member 1): enables, IBA
- CYP7B1 (cytochrome P450 family 7 subfamily B member 1): enables, IBA

Genes annotated directly: enables, IEA (7):
- CYP17A1 (cytochrome P450 family 17 subfamily A member 1)
- CYP3A4 (cytochrome P450 3A64)
- CYP2C18 (cytochrome P450 family 2 subfamily C member 18)
- CYP11A1 (cytochrome P450 family 11 subfamily A member 1)
- CYP21A2 (cytochrome P450 family 21 subfamily A member 2)
- CYP46A1 (cytochrome P450 family 46 subfamily A member 1)
- CH25H (cholesterol 25-hydroxylase)

Genes annotated directly: enables, IBA; IEA (4):
- CYP1A1 (cytochrome P450 family 1 subfamily A member 1)
- CYP1A2 (cytochrome P450 family 1 subfamily A member 2)
- CYP1B1 (cytochrome P450 family 1 subfamily B member 1)
- CYP1D1 (cytochrome P450 family 1 subfamily D member 1)

Further genes annotated to more specific terms (8):
- CYP11B1 (cytochrome P450 family 11 subfamily B member 1)
- CYP11B2 (cytochrome P450 family 11 subfamily B member 2)
- CYP24A1 (cytochrome P450 family 24 subfamily A member 1)
- CYP27A1 (cytochrome P450 family 27 subfamily A member 1)
- CYP2R1 (cytochrome P450 family 2 subfamily R member 1)
- CYP3A43 (cytochrome P450 family 3 subfamily A member 43)
- CYP7A1 (cytochrome P450 family 7 subfamily A member 1)
- CYP8B1 (cytochrome P450 family 8 subfamily B member 1)
